Transcription factor: ZNF541 (zinc finger protein 541)
Species: Homo sapiens
Database: ChEA3 tissue library, heart
Content: genes co-expressed with the factor in samples of this tissue

Co-expressed genes (300):
CPTP, TNNI3, UBE2QL1, COX6A2, DUSP26, BCL7B, TRIM54, HSPB8, HPR, TMEM140, ACADS, CRYAB, TCAP, RHOD, HSPB6, ECH1, MRPL41, S100A1, CSDC2, SPR, AVPR2, MYPOP, ESRRA, CCDC107, CDK2AP2,
SHISA8, MTCYBP4, CLTB, NKAPL, MAF1, AC013262.1, MSRB2, MAP1LC3A, CHADL, NENF, MCRIP2, CHCHD10, NDUFB7, PNPLA2, TMEM120A, CDC37L1, COQ8A, IP6K3, MACROD1, SHISA4, MRPL34, ZNF524, GLRX2, PLEKHF1, LCN6,
HAX1, CMC4, EIF4EBP3, ECHS1, SCGB1D2, NR1H2, NDUFB2, MRPL24, ANKRD2, MTCYBP22, AZGP1, NDUFA8, TUSC2, GALNT17, FBXW4, PRADC1, SOX18, CAV3, FBXW5, CHPT1, KLF15, ECHDC3, UBE2B, ECSIT, PERM1,
PPP1R3F, NUDT8, RILP, INPP5K, TINAGL1, ANAPC16, MARCHF2, PWWP2B, KCNK7, TCF15, HOGA1, CIAO2B, NR0B2, INSYN1, FXR2, CYC1, FUNDC2, SUCLG1, NDUFA13, S1PR4, CYSTM1, PAM16, SLC26A9, COX5A, RP11-216L13.16,
GTF3A, CEBPB, RGCC, COMTD1, DDO, POMC, MYL12A, DBNDD2, LYNX1, TMEM204, TWF2, UQCRQ, NDUFS8, LDHD, DCXR, ACSS1, COX4I1, SLC25A42, ITPK1, C6orf136, RP11-293B20.2, EEF1A2, HDAC11, AURKAIP1, NDUFB10,
TST, EIF1B, ATP5MC1, SMIM29, RSAD1, TAMALIN, MRPL38, CISD3, ATG4D, NDUFS3, NHERF2, MRPL33, MRPL40, CLEC3B, ANKRD9, CBX7, ZNF865, MTND2P13, SMYD2, COX14, GYPC, OGDH, ZNF358, SPRYD3, MRPS24,
HPCAL1, SSTR5, EEFSEC, TMEM109, UBE2D4, RAB6B, ETFA, DBI, HIGD1B, CD5L, PPP1R12C, RAB4A, F8A1, PTGDS, CCND3, MSRA, HAPLN2, LSM10, ARMH3, SIRT2, PSMD8, HADHB, EFHD1, MZT2B, KCNAB2,
DYNLL2, TMEM143, NDRG4, CTSH, SGCG, TPSB2, ZER1, SDHB, SERP2, GATB, CIMIP2C, CRIP3, RPS19BP1, MRPL12, AIFM2, RP11-397E7.4, CST3, CHST7, POLR2J, ST6GALNAC1, BSG, TMEM205, SLC6A8, TNFSF12, PEBP4,
LRRC20, KCNJ11, SSNA1, DHRS4L2, NDUFAB1, NDUFC1, VSIR, RPP25L, ADI1, KANK3, MRPS18A, UCN, UBL4A, ITGA7, IPO13, TOMM40L, CKMT2, MAFK, COX6B1, ZBTB47, CHCHD4, CDK18, MYH14, UBE2D1, TYRP1,
UQCRFS1, PLPP7, NDUFA1, SELENOK, SCN10A, LIN7B, HMOX2, FAM50B, PXMP2, SLX9, NFS1, COXFA4, RPL3L, FXYD1, MICOS13, ZNF768, ACOT8, COX5B, ATP5PF, SLC25A4, NDUFA7, GADD45GIP1, ARHGEF10L, DMAC2, SLC25A28,
BORCS6, PTGES2, TCN2, UQCR11, NDUFB6, PARVB, TIMM8B, ADAMTSL5, ATPAF1, MKNK2, SLC25A11, PEBP1, GOT2, CA4, TUBA3E, MLX, UQCRH, SERPINB6, NINJ1, CPT1B, ISCA1, MTND5P9, A4GALT, MB, PHETA1,
TLE5, NOL3, SURF1, ASB10, FLOT1, FCMR, MPC2, ACO2, FAM174A, DOK7, ACOT1, ILRUN, B3GALT4, FBXL15, THEM6, SELENOW, RTN4IP1, RAMP3, PHYH, GIMAP1-GIMAP5, PACSIN3, WFS1, CYB5R1, GCAT, SOD1
